Gene group: Ring domain e3 ubiquitin ligases (E3-RING)
Species: Drosophila melanogaster
Database: FlyBase gene groups
Identifier: FBgg0001192
Parent terms: subgroup of E3 ubiquitin ligases (E3)
Child terms with annotated genes: Goliath ubiquitin ligases (E3-GOL) (2); Roc ubiquitin ligases (E3-ROC) (3); Trim ubiquitin ligases (E3-TRIM) (5); Inhibitor of apoptosis ubiquitin ligases (E3-IAP) (2); U-box ubiquitin ligases (E3-UBOX) (7); Unclassified ring domain ubiquitin ligases (E3-RING-U) (99)

Goliath ubiquitin ligases (E3-GOL) (2):
gol, gzl

Roc ubiquitin ligases (E3-ROC) (3):
- Roc1b (Regulator of cullins 1b)
- Roc1a (Regulator of cullins 1a)
- Roc2 (Regulator of cullins 2)

Trim ubiquitin ligases (E3-TRIM) (5):
bon, CG8419, Trim9, tn, mei-P26

Inhibitor of apoptosis ubiquitin ligases (E3-IAP) (2):
Diap1, Diap2

U-box ubiquitin ligases (E3-UBOX) (7):
Ube4B, CG2218, CG7747, Ube4A, Prp19, CG6179, STUB1

Unclassified ring domain ubiquitin ligases (E3-RING-U) (99):
- CG2617 (uncharacterized protein)
- CG12099 (uncharacterized protein)
- CG13344 (uncharacterized protein)
- CG17991 (uncharacterized protein)
- RNF220 (ring finger protein 220)
- Vps11 (Vacuolar protein sorting 11)
- CG17019 (uncharacterized protein)
- CG4325 (uncharacterized protein)
- Rchy1 (Ring finger and CHY zinc finger domain containing 1)
- dor (deep orange)
- Mul1 (Mitochondrial E3 ubiquitin protein ligase 1)
- Topors (Topoisomerase I-interacting protein)
- CG14435 (uncharacterized protein)
- Pits (Protein interacting with Ttk69 and Sin3A)
- hiw (highwire)
- CG4080 (uncharacterized protein)
- CG17721 (uncharacterized protein)
- CG5555 (uncharacterized protein)
- CG33552 (uncharacterized protein)
- CG9014 (uncharacterized protein)
- CG11360 (uncharacterized protein)
- CG5347 (uncharacterized protein)
- Fancl (fancl)
- elgi (early girl)
- CG10916 (uncharacterized protein)
- Sou (Souji)
- mura (murashka)
- mib2 (mind bomb 2)
- CG7376 (uncharacterized protein)
- Mkrn1 (Makorin 1)
- snky (sneaky)
- Traf6 (TNF-receptor-associated factor 6)
- CG34375 (uncharacterized protein)
- mdlc (midlife crisis)
- sip3 (septin interacting protein 3)
- elfless (elfless)
- CG16781 (uncharacterized protein)
- Trc8 (TRC8 ring finger protein)
- Mrgn1 (Mahogunin ring finger 1)
- snama (something that sticks like glue)
- sordd1 (suppression of retinal degeneration disease 1 upon overexpression 1)
- nopo (no poles)
- Kpc1 (Kip1 ubiquitination-promoting complex subunit 1)
- Kaz (Katazuke)
- dx (deltex)
- Sce (Sex combs extra)
- tey (teyrha-meyrha)
- Ubr1 (Ubr1 ubiquitin ligase)
- CG17329 (uncharacterized protein)
- CG2991 (uncharacterized protein)
- CG12477 (uncharacterized protein)
- msl-2 (male-specific lethal 2)
- Pex2 (Peroxin 2)
- CG1317 (uncharacterized protein)
- CG32847 (uncharacterized protein)
- Nse1 (Non-SMC element 1)
- CG7694 (uncharacterized protein)
- CG5334 (uncharacterized protein)
- CG2681 (uncharacterized protein)
- CG34308 (uncharacterized protein)
- CG6923 (uncharacterized protein)
- Iru (Iruka)
- stc (shuttle craft)
- lmgA (lemming A)
- sina (seven in absentia)
- CG10761 (uncharacterized protein)
- dgrn (degringolade)
- CG11414 (uncharacterized protein)
- Ubr3 (Ubr3 ubiquitin ligase)
- CG17717 (uncharacterized protein)
- Rnf146 (Ring finger protein 146)
- sinah (sina homologue)
- CG9855 (uncharacterized protein)
- Pli (Pellino)
- Cnot4 (CCR4-NOT transcription complex subunit 4)
- Rnf11 (Ring finger protein 11)
- Hakai (hakai)
- CG14983 (uncharacterized protein)
- CG13442 (uncharacterized protein)
- neur (neuralized)
- sordd2 (suppression of retinal degeneration disease 1 upon overexpression 2)
- CG15141 (uncharacterized protein)
- CG31807 (uncharacterized protein)
- CG44271 (uncharacterized protein)
- dnr1 (defense repressor 1)
- CG43058 (uncharacterized protein)
- CG13605 (uncharacterized protein)
- mib1 (mind bomb 1)
- CG15814 (uncharacterized protein)
- Cbl (Cbl proto-oncogene)
- CG13481 (uncharacterized protein)
- roq (roquin)
- POSH (Plenty of SH3s)
- Pex12 (Peroxin 12)
- Ltn1 (Listerin E3 ubiquitin protein ligase 1)
- mus302 (mutagen-sensitive 302)
- Pex10 (Peroxin 10)
- Bre1 (Bre1)
- CG8141 (uncharacterized protein)
